# 23034410

Organism: Gallus gallus
Source: miEAA, miRBase Pubmed precursor

microRNAs (173):
gga-mir-181b-2, gga-mir-7445-1, gga-mir-19b, gga-mir-1731, gga-mir-7461, gga-mir-7482-4, gga-mir-490, gga-mir-31, gga-mir-7456, gga-mir-3532, gga-mir-7450, gga-mir-135a-3, gga-mir-7459, gga-mir-218-2, gga-mir-29c, gga-mir-29a, gga-let-7a-2, gga-mir-30b, gga-mir-365-1, gga-mir-122-1, gga-mir-7437, gga-mir-7482-2, gga-mir-456, gga-mir-7460, gga-mir-30c-1,
gga-mir-130b, gga-mir-107, gga-mir-1754, gga-mir-7482-5, gga-mir-193a, gga-mir-7457, gga-mir-7466, gga-mir-3531, gga-mir-10b, gga-mir-499, gga-mir-29b-1, gga-mir-135a-2, gga-mir-184, gga-mir-7458-1, gga-mir-122-2, gga-mir-18b, gga-mir-34b, gga-mir-133a-1, gga-mir-7479-3, gga-mir-217, gga-mir-1a-1, gga-mir-7439, gga-mir-133a-2, gga-mir-7447, gga-mir-7463,
gga-mir-26a, gga-mir-7482-6, gga-mir-7479-2, gga-mir-7475, gga-mir-200a, gga-mir-138-2, gga-mir-7448, gga-mir-16-2, gga-mir-128-1, gga-let-7c, gga-mir-125b-2, gga-mir-196-2, gga-mir-7480-2, gga-mir-489, gga-mir-153, gga-mir-7455, gga-mir-7438, gga-mir-2131, gga-mir-7453, gga-mir-1306, gga-mir-7444, gga-mir-101-1, gga-mir-193b, gga-mir-7451, gga-mir-106,
gga-mir-196-1, gga-mir-20a, gga-mir-1618, gga-let-7j, gga-mir-1667, gga-mir-1703, gga-mir-221, gga-mir-7471, gga-mir-103-1, gga-mir-7482-3, gga-mir-1555, gga-let-7f, gga-mir-27b, gga-mir-30c-2, gga-mir-7480-1, gga-mir-7452, gga-mir-218-1, gga-mir-181b-1, gga-mir-7449, gga-mir-301a, gga-let-7k, gga-mir-7481, gga-mir-32, gga-mir-1747, gga-mir-124a-2,
gga-mir-148a, gga-mir-21, gga-mir-7476, gga-mir-3530, gga-mir-7479-1, gga-mir-7477, gga-mir-137, gga-mir-133c, gga-mir-29b-2, gga-mir-429, gga-mir-1559, gga-mir-1b, gga-mir-383, gga-mir-7474, gga-mir-34a, gga-mir-460a, gga-mir-190a, gga-let-7g, gga-mir-7480-3, gga-let-7a-3, gga-mir-7467, gga-mir-7445-2, gga-mir-24, gga-mir-23b, gga-mir-138-1,
gga-mir-1655, gga-mir-7443, gga-mir-144, gga-mir-7469, gga-mir-2188, gga-mir-33-1, gga-mir-7472, gga-mir-34c, gga-mir-215, gga-mir-7473, gga-mir-7482-1, gga-mir-7464, gga-mir-1759, gga-mir-124a, gga-mir-103-2, gga-mir-7462, gga-mir-7470, gga-mir-187, gga-mir-130a, gga-mir-100, gga-mir-128-2, gga-mir-101-2, gga-mir-365-2, gga-mir-16c, gga-mir-7446,
gga-mir-1775, gga-mir-146a, gga-mir-7441, gga-mir-92-1, gga-mir-1462, gga-mir-135a-1, gga-mir-20b, gga-mir-1a-2, gga-mir-18a, gga-mir-7454, gga-mir-7468, gga-mir-7478, gga-mir-200b, gga-mir-19a, gga-mir-7483, gga-mir-16-1, gga-mir-15b, gga-mir-7458-2, gga-mir-7465, gga-mir-30e, gga-mir-7440, gga-mir-7442, gga-mir-1812
